Organism: Rattus norvegicus
Source: Rat Genome Database disease ontology annotations
Evidence codes: ISO sequence orthology

Genes annotated directly (1):
- Tert (telomerase reverse transcriptase): ISO from ClinVar PMID:24033266

Disease: diffuse pulmonary fibrosis
A pulmonary fibrosis that is characterized by diffuse destruction, scarring, and thickening of the lung parenchyma in a usual interstitial pneumonia pattern, eventually causing architectural distortion and honeycombing, has symptom progressive shortness of breath, fatigue, and chronic cough, possibly has material basis in exposure to certain chemicals, autoimmune conditions, and radiation.
Identifier: DOID:5641
Synonyms: DIFFUSE INTERSTITIAL PULMONARY FIBROSIS
Parent terms: is a pulmonary fibrosis
